# serotonin metabolic process (GO:0042428)

Organism: Rattus norvegicus
Source: miEAA, GO Annotations indirect mature

microRNAs (2):
- rno-miR-132-3p
- rno-miR-139-5p
